# CCDC82

Organism: Homo sapiens
Source: miEAA, NPInter mature

microRNAs (39):
hsa-miR-3163, hsa-miR-195-3p, hsa-miR-23a-3p, hsa-miR-1227-3p, hsa-miR-524-3p, hsa-miR-33a-3p, hsa-miR-30b-3p, hsa-miR-4307, hsa-miR-155-3p, hsa-miR-19a-3p, hsa-miR-30e-3p, hsa-miR-129-2-3p, hsa-miR-495-3p, hsa-miR-3187-3p, hsa-miR-23b-3p, hsa-miR-19b-1-5p, hsa-miR-302a-3p, hsa-miR-30c-1-3p, hsa-miR-7-1-3p, hsa-miR-493-3p, hsa-miR-548p, hsa-miR-16-2-3p, hsa-miR-7-2-3p, hsa-miR-873-5p, hsa-miR-374b-3p,
hsa-miR-186-3p, hsa-miR-96-3p, hsa-miR-597-5p, hsa-miR-30a-3p, hsa-miR-27b-3p, hsa-miR-577, hsa-miR-130a-3p, hsa-miR-3065-3p, hsa-miR-30d-3p, hsa-miR-27a-3p, hsa-miR-19b-2-5p, hsa-miR-513a-3p, hsa-miR-1283, hsa-miR-520d-3p
